# 17823660-TableS1c

Organism: Homo sapiens
Source: Harmonizome dataset GeneSigDB Published Gene Signatures
Set type: PubMedID
Association: gene-PubMedID associations by PubMedID of publication reporting gene signature
Measurement: association by data aggregation

Genes (69):
ADAM28, ADAMDEC1, ADRB2, AK1, ANP32E, ATM, BLVRA, BTD, CCL2, CCRL2, CD200, CIAPIN1, COQ8A, CRYBG1, CTSK, CTSL, CXCL8, CXCL9, CYP1B1, DAPK1, DENND2B, DTYMK, FGL2, FHL1, FKTN,
FTH1, GABBR1, GOT1, GPR171, GPR19, HCAR3, HEXA, HFE, HLA-DRA, IDO1, IFNG, IL1B, INPP4B, JCHAIN, KDR, KRT86, LGALS3, LIPA, LYZ, MLLT11, MYO1D, NINL, PDE4B, PIAS3, PLA2G7,
PLAAT3, PSKH1, PTEN, PTPRM, RANBP3, RBM25, SEC23IP, SEPHS2, SF3B1, SLC5A3, STK4, TBC1D31, TIMELESS, TLR2, TNFAIP2, TNFAIP3, TOP2A, TRIM22, VEGFA

Study: PMID:17823660
Link: http://genesigdb.org/genesigdb/signaturedetail.jsp?signatureId=17823660-TableS1c
